Organism: Mus musculus
Source: MSigDB 2026.2.Mm, Mammalian Phenotype Ontology

Members (412):
4930444P10Rik, 4931422A03Rik, Abcb4, Abcc2, Abcg8, Actr8, Adcy3, Add1, Add2, Adgrf5, Adig, Adipor1, Adora2a, Afdn, Afm, Agtr1a, Ahrr, Ahsp, Aldh3a2, Aldh9a1, Angel1, Ank1, Ap4e1, Arhgap21, Arhgef1,
Arhgef4, Arid3a, Asah1, Asb10, Asns, Asxl1, Atl2, Atp11c, Atp4a, Atp5mk, Atp6v1b2, Atp8b1, B4galt1, Bag1, Bbs5, BC049715, Bcl11a, Bcl2l15, Bhmt, Bmp6, Bola2, Bpgm, C1ql4, C2cd4b, C3,
C9orf72, Camsap3, Cav1, Ccdc183, Cd47, Cd59b, Cdc42, Cdk12, Cfb, Cfh, Chd2, Chd7, Chordc1, Ciapin1, Cibar1, Cldn13, Clec10a, Clec1b, Clpp, Cog6, Col4a1, Col4a2, Col4a3, Col4a5, Commd9,
Comt, Cops4, Cp, Crabp2, Crlf3, Ctsa, Cyb561, Cyp1a1, Daam2, Dbnl, Ddost, Deup1, Dhps, Dhx40, Disc1, Dkc1, Dkk3, Dnm2, Dock10, Dock6, Dph6, Dpy19l3, Duoxa2, Dusp16, Dusp3,
Dynlt4, Egln1, Ehf, Eif2b3, Elmod1, Elmod2, Emcn, Eml2, Enam, Epas1, Epb41, Epb42, Epor, Ercc2, Erfe, Esd, Espn, Exoc6, Fam163a, Fam221a, Fancd2, Fbxo11, Fbxo7, Fdx2, Fech,
Fes, Fgfrl1, Fkbp10, Foxp3, Fpr3, G6pdx, Gabarapl2, Gapdh, Gba1, Gck, Gdf11, Ggct, Gigyf2, Gimap5, Gmds, Gna11, Gnl1, Golga3, Golga5, Gpalpp1, Gpnmb, Gpr142, Gpr146, Gpr22, Gprc6a,
Gria1, Gt(ROSA)26Sor, Gtpbp10, Gypc, Hba-a1, Hcfc1, Hddc2, Heph, Hjv, Hk1, Hmcn2, Hmgb3, Hmox1, Hoxb4, Hprt1, Hpse, Hsd17b1, Hyal2, Idh2, Ikzf1, Il10, Il10rb, Il12rb1, Il1a, Il24,
Il2ra, Insr, Irag1, Ireb2, Irgm1, Itch, Itgb3, Jak1, Jup, Kat14, Kcne2, Kcnh3, Kcnj11, Kcnn4, Kctd1, Kctd11, Keg1, Kel, Kit, Kitl, Klf1, Klf3, Klhl18, Klhl3, Kmt2a,
Kmt2e, Krt17, Krt32, Lama4, Larp4b, Lats1, Lca5l, Ldha, Lepr, Lgmn, Lmo2, Lmod3, Lpin2, Lrfn2, Lsm14a, Ltbp1, Lyn, Macrod2, Magix, Man2a1, Marchf2, Mb, Mcm3, Med10, Mettl16,
Mettl5, Mgme1, Miga2, Mindy1, Mir144, Mir146, Mir451a, Mocos, Morc3, Mpl, Mpv17, Mrpl3, Mrps18c, Msn, Mtus1, Mybbp1a, Myh1, Myl12b, Myo1e, Mysm1, Mzb1, Naaa, Naxe, Ndufs7, Ndufv1,
Nemp1, Nfe2, Nfe2l2, Nherf2, Nipal2, Nmnat3, Npepps, Npr3, Nptn, Nr0b1, Nsf, Nsun5, Ogdh, Osm, Ostm1, Ovol1, Pacsin2, Pbx4, Pde4dip, Pdgfb, Pdgfrl, Peds1, Pgc, Phkg2, Picalm,
Piezo1, Pik3c2a, Pik3cb, Pklr, Pkn1, Plekhm2, Podxl, Polg, Ppp1r15a, Ppp1r15b, Prdx1, Prdx2, Prkab1, Prkag1, Prom2, Prpf40a, Ptch2, Ptpn2, Pus1, Rab11fip2, Rabggta, Rasa3, Rbm38, Retreg3, Rft1,
Rhbdf1, Rhbdl2, Rhd, Rhpn1, Ric1, Rln3, Rnf10, Rnf123, Rnf168, Rnf24, Rnf43, Rpa1, Rpl5, Rreb1, Rrm2b, Runx1, Rxfp2, Senp1, Sf3b1, Sgpl1, Sim1, Sin3b, Skida1, Slc11a2, Slc20a1,
Slc25a37, Slc29a3, Slc2a2, Slc30a8, Slc38a10, Slc40a1, Slc4a1, Slc4a10, Slc4a4, Slc6a2, Slc6a6, Slc7a1, Slco5a1, Slfn14, Smap1, Smarcal1, Snai2, Snrnp40, Snx27, Sod1, Spo11, Spp1, Spta1, Sptb, Stard13,
Stau2, Steap3, Stk16, Stx7, Svep1, Syn3, Synpo2, Sytl1, Tal1, Tent5c, Tet2, Tex261, Tfeb, Tfr2, Tfrc, Thap11, Thra, Thrb, Tiparp, Tlr4, Tmcc2, Tmem14c, Tmem256, Tmem72, Tmem97,
Tmod2, Tmprss6, Tnip1, Tpi1, Tppp, Trank1, Trem6l, Trf, Trip13, Trp53bp2, Tspo2, Ttc12, Ttc7, Txlna, Ubac1, Ubl7, Ubr7, Usp54, Vegfb, Vhl, Vwf, Wdr45, Wdr47, Wdr59, Ydjc,
Zc3h11a, Zc3h12a, Zc3h13, Zfp13, Zfp276, Zfp36l2, Zfp536, Zfp574, Zfp641, Zfp689, Zfp950, Zfpm1

Set: MP_ABNORMAL_HEMOGLOBIN_CONTENT
deviation from the normal total hemoglobin content in the circulating blood
Exact source: MP:0005563
